Organism: Homo sapiens
Source: miEAA, miRTarBase mature

microRNAs (28):
hsa-miR-125b-2-3p, hsa-miR-1281, hsa-miR-1304-3p, hsa-miR-1307-3p, hsa-miR-1343-3p, hsa-miR-23a-5p, hsa-miR-23b-5p, hsa-miR-329-3p, hsa-miR-362-3p, hsa-miR-377-3p, hsa-miR-4269, hsa-miR-4284, hsa-miR-4485-5p, hsa-miR-4514, hsa-miR-4692, hsa-miR-4742-5p, hsa-miR-4772-3p, hsa-miR-5571-5p, hsa-miR-660-3p, hsa-miR-6715b-5p, hsa-miR-6742-3p, hsa-miR-6783-3p, hsa-miR-6791-3p, hsa-miR-6829-3p, hsa-miR-6852-5p,
hsa-miR-6890-3p, hsa-miR-8485, hsa-miR-939-3p

microRNA set: CAVIN4
